Phenotype: sensitive to high pH
Species: Schizosaccharomyces pombe
Database: PomBase single-locus phenotype annotations
Description: A cell phenotype observed in the vegetative growth phase of the life cycle in which cells show increased sensitivity to pH higher than that of standard S. pombe growth media (about 5.8). Cells stop growing (and may die) at a pH that allows wild type cells to grow.
Identifier: FYPO:0001987
Synonyms: decreased growth during cellular response to high pH; decreased vegetative cell population growth during cellular response to high pH; hypersensitive to high pH; sensitive to high pH during vegetative growth
Parent terms: is a sensitive to stress during vegetative growth

Genes whose perturbation gives this phenotype (24):
- str1 (siderophore-Fe(3+) transporter Str1): str1delta (deletion, cell growth assay) PMID:28882432
- lvs1 (beige protein 1): lvs1delta (deletion, cell growth assay) PMID:28944093
- frp1 (Fe(3+)-chelate reductase Frp1): frp1delta (deletion, cell growth assay) PMID:28882432
- hba1 (Ran GTPase-binding protein Hba1): hba1delta (deletion, cell growth assay) PMID:9894913
- end4 (clathrin adaptor End4): end4delta (deletion, cell growth assay) PMID:15300681
- bhd1 (folliculin bhd1): bhd1delta (deletion, cell growth assay) PMID:34805795
- ssp1 (calcium/calmodulin-dependent (CaMKK) protein kinase Ssp1): ssp1delta (deletion, cell growth assay) PMID:28600551
- cuf1 (Cu-sensing transcription factor Cuf1): cuf1delta (deletion, cell growth assay) PMID:28882432
- fio1 (Fe transporter/Cu oxidase Fio1): fio1delta (deletion, cell growth assay) PMID:28882432
- tor1 (TORC2 serine/threonine protein kinase Tor1): tor1delta (deletion, cell growth assay) PMID:21035342
- mnr2 (vacuolar CorA family magnesium ion transmembrane transporter Mnr2): mnr2-GA1 (amino_acid_mutation, Not assayed or wild type, cell growth assay) PMID:16444015
- ura4 (orotidine 5'-phosphate decarboxylase Ura4): ura4delta (deletion, cell growth assay) PMID:8625425
- ssp2 (AMP-activated serine/threonine-protein kinase catalytic subunit Ssp2): ssp2delta (deletion, cell growth assay) PMID:28600551
- ctr5 (Cu transporter complex subunit Ctr5): ctr5delta (deletion, cell growth assay) PMID:28882432
- ccc2 (Cu(2+) transporting ATPase Ccc2): ccc2delta (deletion, cell growth assay) PMID:28882432
- ctr4 (Cu(2+) transporter complex subunit Ctr4): ctr4delta (deletion, cell growth assay) PMID:28882432
- pcl1 (Fe(2+) transporter Pcl1): pcl1delta (deletion, cell growth assay) PMID:28882432
- epe1 (Jmjc domain-containing protein Epe1): epe1delta (deletion, cell growth assay) PMID:28600551
- fip1 (Fe permease Fip1): fip1delta (deletion, cell growth assay) PMID:28882432
- fnp1 (folliculin complex subunit fnp1): fnp1delta (deletion, cell growth assay) PMID:34805795
- leu1 (3-isopropylmalate dehydrogenase): leu1-32 (amino_acid_mutation, Not assayed or wild type, cell growth assay) PMID:8625425
- ypt4 (GTPase Ypt4): ypt4delta (deletion, cell growth assay) PMID:28944093
- trr1 (thioredoxin reductase Trr1): caf4-83 (unknown, Not assayed or wild type, cell growth assay) PMID:9211790; caf4-83 (unknown, Not assayed or wild type, cell growth assay) PMID:9894913; trr1delta (deletion, cell growth assay) PMID:9894913
- ryh1 (Rab family GTPase Ryh1): ryh1delta (deletion, cell growth assay) PMID:21035342
